Glucocorticoid-Remediable Aldosteronism
Homo sapiens, Harmonizome dataset DisGeNET Gene-Disease Associations

OMIM mapping confirmed by DO. [SN]. (Human Disease Ontology, DOID_14080)

Link: https://www.disgenet.org/browser/0/1/0/C1260386
Set type: disease
Association: gene-disease associations curated from genetic association studies
Measurement: genetic association by data aggregation from genome-wide association and other genetic association studies

Genes (30):
AGT AKR1A1 CAT CBR1 CYP11B1 CYP11B2 CYP2B6 DECR1 DNASE1 ENPEP GABPA GML GPX1 GSTK1 GSTP1 IL1A ISYNA1 KCNJ5 LPA NFE2L2 NOS2 NR3C2 POMC REN SBNO1
SBNO2 SKIL SLCO6A1 TMEM201 TNF
